# hsa-miR-4440

Organism: Homo sapiens
Source: Harmonizome dataset TargetScan Predicted Nonconserved microRNA Targets
Set type: microRNA
Association: target gene-microRNA associations predicted using nonconserved miRNA seed sequences
Measurement: association by computational motif search

Genes (55):
- RP1 (RP1 axonemal microtubule associated)
- APOD (apolipoprotein D)
- ZNF830 (zinc finger protein 830)
- CTNNA1 (catenin alpha 1)
- RHOJ (ras homolog family member J)
- KSR1 (kinase suppressor of ras 1)
- CLDN8 (claudin 8)
- CADPS2 (calcium dependent secretion activator 2)
- WTIP (WT1 interacting protein)
- FKBP14 (FKBP prolyl isomerase 14)
- LINC02860 (long independently transcribed non-coding RNA 2860)
- APOL3 (apolipoprotein L3)
- DPP6 (dipeptidyl peptidase like 6)
- DLGAP2 (DLG associated protein 2)
- F8A1 (coagulation factor VIII associated 1)
- GPX5 (glutathione peroxidase 5)
- UBIAD1 (UbiA prenyltransferase domain containing 1)
- PVR (PVR cell adhesion molecule)
- NIP7 (nucleolar pre-rRNA processing protein NIP7)
- DEPDC5 (DEP domain containing 5, GATOR1 subcomplex subunit)
- BRWD1 (bromodomain and WD repeat domain containing 1)
- COMMD5 (COMM domain containing 5)
- ATP6AP1 (ATPase H+ transporting accessory protein 1)
- DNAI2 (dynein axonemal intermediate chain 2)
- GSDMA (gasdermin A)
- PCDHB9 (protocadherin beta 9)
- UBE3B (ubiquitin protein ligase E3B)
- NKX2-8 (NK2 homeobox 8)
- MAZ (MYC associated zinc finger protein)
- MED22 (mediator complex subunit 22)
- GRB2 (growth factor receptor bound protein 2)
- ZKSCAN8 (zinc finger with KRAB and SCAN domains 8)
- NTSR1 (neurotensin receptor 1)
- SLC1A1 (solute carrier family 1 member 1)
- EXOC2 (exocyst complex component 2)
- KCNMB4 (potassium calcium-activated channel subfamily M regulatory beta subunit 4)
- MYD88 (MYD88 innate immune signal transduction adaptor)
- PCGF5 (polycomb group ring finger 5)
- JAM3 (junctional adhesion molecule 3)
- HCP5 (HLA complex P5)
- CNGA2 (cyclic nucleotide gated channel subunit alpha 2)
- NCAN (neurocan)
- TTC23 (tetratricopeptide repeat domain 23)
- TM9SF4 (transmembrane 9 superfamily member 4)
- GPBP1 (GC-rich promoter binding protein 1)
- CDK18 (cyclin dependent kinase 18)
- H2AX (H2A.X variant histone)
- ADRA1A (adrenoceptor alpha 1A)
- COL1A1 (collagen type I alpha 1 chain)
- FSHR (follicle stimulating hormone receptor)
- ATP2A3 (ATPase sarcoplasmic/endoplasmic reticulum Ca2+ transporting 3)
- CACNA1A (calcium voltage-gated channel subunit alpha1 A)
- GHRL (ghrelin and obestatin prepropeptide)
- DNAAF9 (dynein axonemal assembly factor 9)
- IFNA10 (interferon alpha 10)

Link: http://www.targetscan.org/cgi-bin/targetscan/vert_70/targetscan.cgi?mirg=hsa-miR-4440
